Gene set: scavenger
Species: Homo sapiens
Database: Harmonizome dataset GeneRIF Biological Term Annotations
Set type: biological term
Association: gene-biological term associations from literature-supported statements describing functions of genes
Measurement: association by literature curation

Genes (81):
TRAF6, SSC4D, KLF4, NGB, P2RX7, C5AR2, NFKB1, IL10, THBS1, HAS3, SAA1, LRP1, MSR1, HP, TNC, LCAT, OLR1, MMP14, FOXM1, CD163, IL1R2, CAT, HAS2, NR1H3, TP53,
HOOK3, TNFSF12, CMA1, CCL18, OCLN, CXCL16, SMAD2, CETP, PPARG, LOXL4, S100A12, GP2, PLAU, SLC46A1, MARCO, CXCL8, ABCA1, CD81, LDLR, LGALS7, SCD, SCARF1, S100B, AGER, ZNF444,
ACKR3, CXCL12, SCARB1, PGLYRP2, PTGDS, P2RX4, TLR4, HPX, ACKR1, RGS3, CD36, NQO1, APP, TLR2, ACKR2, DMBT1, APOA1, C5AR1, ADAM17, PTGS2, STAB1, TXN, SPHK1, CLDN1, PRDX1,
TNFSF10, PRKAB1, SNCA, ATF3, SCARB2, CD14
